# Kinome_311

Organism: Homo sapiens
Source: DSigDB
Evidence: kinase inhibitor profiling, Roche panel

Targets (3):
- CLK4 (CDC like kinase 4): Ki 6.30957 nM
- PRKX (protein kinase cAMP-dependent X-linked catalytic subunit): Ki 10.0 nM
- CDC7 (cell division cycle 7): Ki 1.99526 nM
